Organism: Saccharomyces cerevisiae S288C
Source: Alliance of Genome Resources disease annotations
Evidence codes: IEA electronic annotation

Associated genes (2):
- IKI3 (Elongator subunit IKI3): implicated via orthology, IEA based on ELP1 (Hsa)
- RCH1 (Rch1p): implicated via orthology, IEA based on SLC10A7 (Hsa)

Further genes annotated to more specific terms (4):
- HSL7 (protein arginine N-methyltransferase)
- TDA5 (Tda5p)
- YDL114W (short-chain dehydrogenase/reductase)
- YVC1 (Yvc1p)

Disease: scoliosis
A bone structure disease characterized by an appreciable lateral deviation in the normally straight vertical line of the spine.
Identifier: DOID:0060249
Synonyms: scolioses
Parent terms: is a bone structure disease; is a Spinal Curvatures
Child terms with annotated genes: idiopathic scoliosis (1); craniosynostosis-scoliosis syndrome (2); parastremmatic dwarfism (1)
